# Ramsay Hunt Paralysis Syndrome

Organism: Homo sapiens
Source: DisGeNET, curated associations
Class: Disease or Syndrome

Associated genes (28):
- PARP1 (poly(ADP-ribose) polymerase 1): score 0.30; CTD; 1 papers
- ALDH1A1 (aldehyde dehydrogenase 1 family member A1): score 0.30; CTD; 1 papers
- ATP1A3 (ATPase Na+/K+ transporting subunit alpha 3): score 0.30; CTD; 1 papers
- DCTN1 (dynactin subunit 1): score 0.30; CTD; 1 papers
- DDC (dopa decarboxylase): score 0.30; CTD; 1 papers
- DRD2 (dopamine receptor D2): score 0.30; CTD; 3 papers
- GBA1 (glucosylceramidase beta 1): score 0.30; CTD; 1 papers
- GDNF (glial cell derived neurotrophic factor): score 0.30; CTD; 2 papers
- GSR (glutathione-disulfide reductase): score 0.30; CTD; 1 papers
- MAPT (microtubule associated protein tau): score 0.30; CTD; 2 papers
- NGF (nerve growth factor): score 0.30; CTD; 1 papers
- PRKN (parkin RBR E3 ubiquitin protein ligase): score 0.30; CTD; 8 papers
- PDYN (prodynorphin): score 0.30; CTD; 1 papers
- PNOC (prepronociceptin): score 0.30; CTD; 1 papers
- POLG (DNA polymerase gamma, catalytic subunit): score 0.30; CTD; 1 papers
- PRKCD (protein kinase C delta): score 0.30; CTD; 1 papers
- PRL (prolactin): score 0.30; CTD; 1 papers
- SLC18A2 (solute carrier family 18 member A2): score 0.30; CTD; 1 papers
- SNCA (synuclein alpha): score 0.30; CTD; 9 papers
- TH (tyrosine hydroxylase): score 0.30; CTD; 2 papers
- PRKRA (protein activator of interferon induced protein kinase EIF2AK2): score 0.30; CTD; 1 papers
- ALDH1A2 (aldehyde dehydrogenase 1 family member A2): score 0.30; CTD; 1 papers
- PARK7 (Parkinsonism associated deglycase): score 0.30; CTD; 2 papers
- ATP13A2 (ATPase cation transporting 13A2): score 0.30; CTD; 1 papers
- HTRA2 (HtrA serine peptidase 2): score 0.30; CTD; 1 papers
- SLC30A10 (solute carrier family 30 member 10): score 0.30; CTD; 1 papers
- PINK1 (PTEN induced kinase 1): score 0.30; CTD; 6 papers
- LRRK2 (leucine rich repeat kinase 2): score 0.30; CTD; 3 papers

UMLS: C0242423
